Organism: Mus musculus
Source: CellMarker 2.0
Tissue: Bone marrow
Condition: normal

Marker genes (2):
- Spp1 (secreted phosphoprotein 1): reported as Opn; experiment (PMID 31277646)
- Ocn: experiment (PMID 31277646)

Cell type: Late osteoblastic cell, Bone marrow
Papers: 5'-hydroxy Auraptene stimulates osteoblast differentiation of bone marrow-derived mesenchymal stem cells via a BMP-dependent mechanism. Journal of biomedical science 2019 (PMID 31277646)
